Phenotype: absent paraxial mesoderm
Species: Mus musculus
Database: Mouse Genome Informatics, Mammalian Phenotype annotations of single-gene genotypes
Description: absence or loss of the mesoderm normally found at either side of the midline embryonic notochord that, on segmentation, forms the paired somites.
Identifier: MP:0012184
Synonyms: absent paraxial mesenchyme morphology; absent somitic mesoderm
Parent terms: is a abnormal paraxial mesoderm morphology

Genes whose perturbation gives this phenotype (7):
- Mecom (MDS1 and EVI1 complex locus): Mecom<tm1Mmor>/Mecom<tm1Mmor> PMID:9256345
- Lrp6 (low density lipoprotein receptor-related protein 6): Lrp6<Gt(Ex187)Byg>/Lrp6<Gt(Ex187)Byg> PMID:11029008
- Mesp1 (mesoderm posterior 1): Mesp1/Mesp2<tm1Ysa>/Mesp1/Mesp2<tm1Ysa> PMID:10887078
- Mesp2 (mesoderm posterior 2): Mesp1/Mesp2<tm1Ysa>/Mesp1/Mesp2<tm1Ysa> PMID:10887078
- Drap1 (DR1 associated protein 1): Drap1<tm1Mms>/Drap1<tm1Mms> PMID:12471260
- Ddx11 (DEAD/H box helicase 11): Ddx11<tm1Jiml>/Ddx11<tm1Jiml> PMID:22678773; Ddx11<cetus>/Ddx11<tm1Jiml> PMID:22678773
- Msgn1 (mesogenin 1): Msgn1<tm1Wb>/Msgn1<tm1Wb> PMID:11124811
